Organism: Homo sapiens
Source: Harmonizome dataset DISEASES Text-mining Gene-Disease Association Evidence Scores
Set type: disease
Association: gene-disease associations from automated text-mining of biomedical literature
Measurement: association by text-mining

Genes (269):
MAML2, CRTC1, ISL1, NR4A1, SUMF2, MEA1, CRTC3, CPSF4, ALKBH3, SLC25A3, ALKBH2, ATR, CAPN1, AGR3, ZNF473, NFXL1, FBXW9, CRIP1, APEH, PDLIM5, ITGA2, PLAG1, LIMK1, DENND2B, SLC25A31,
SSH1, IVD, PMFBP1, MRM2, CSRP1, ST20, LIMA1, NUDT3, NR3C2, TP53, FAR1, FUT2, RESP18, ERBB2, KRT7, BPIFA1, SGTA, CTSH, GLIPR1L1, MUC1, TDG, LMCD1, ZNF444, PCNA, MECR,
STOM, TG, LIMK2, DNMT1, F2, RNPS1, BZW1, NFIB, TGFB1I1, SYMPK, RAB3IP, SNX2, CD2BP2, ETV6, MUC4, ALKBH1, RLIM, KRT5, CHRNA4, CREB3, CST11, C8A, RNF34, AMY1C, AMY1A,
AMY1B, CSRP2, WASF2, GLDC, DEFB105B, SAMD4B, DIABLO, HMGA2, ENDOU, MAPK6, LATS1, LHX3, ACCS, LYZ, POLI, MUC19, CPSF1, MBD4, EGFR, MUC5B, KRT20, ALX3, MUC12, NKX2-1, SET,
PXN, APOBEC3A, SPARC, SELENOK, NME1-NME2, SDCBP, LPXN, PDLIM3, MYB, UAP1, PDLIM2, COCH, NUTM1, C19orf48P, SAT1, POU5F1B, DEAF1, KRT14, DMTN, PTN, LDLRAD4, SELENOO, COPB1, SNHG12, FAM120A,
STOML2, CCND1, NME2, CALCA, EWSR1, CTSC, SCNN1A, ME1, PRICKLE1, SELENOM, PMF1, ROCK2, DEFB104B, SCIN, NR4A2, BRD4, LHX2, KLK15, CREB3L4, ZNF224, CDKN2A, POMGNT1, THBS1, DNPH1, POU5F1,
MOCS2, CDH1, MUC6, MAPRE2, SH3BP5, CRTC2, MCAM, MUC13, KLHL21, DNMT3A, PREP, UCK1, PLIN1, SH3TC2, CCR1, PAX8, ASIC2, CTSL, SOD3, DDX47, NTHL1, SP1, PKN1, KLK14, FN1,
LIM2, ROS1, LALBA, IGFBP5, PORCN, UCK2, MMP28, BCL2, CXCL12, PAK4, FLOT2, FHIT, PDZD11, BDP1, RUNX1T1, IL17C, PYM1, ARHGEF7, DNMT3B, RAD17, DNMT3L, PAK1, MIB1, GALR1, SYN3,
ANKK1, TBP, SOCS5, KARS1, LMX1A, SAMD11, GUK1, CD44, AREG, DAD1, SLURP1, TJP1, ALX4, TRIM47, LGALS13, PARVA, POU1F1, CPEB1, ID1, RNH1, SEMA3F, EN2, PRPH2, ENO3, DES,
ABCC1, MUC7, ALDH3A1, GMNN, RHOA, FSCN1, MUC2, SMUG1, PIP, THEM5, NTRK3, CHGA, RBBP4, KLK10, TNNT1, STX2, KLKB1, FHL1, PRF1, TPH1, STX1A, NADK, FLOT1, HSH2D, KRT13,
CYS1, NME3, ENO2, SKP2, HSD11B2, NUMA1, APOBEC3G, FAT1, DAB2, NOTCH1, IQGAP1, FHL2, MC2R, MAML1, EDNRA, ROBO1, TFEB, SIX5, KRT4

Gene set: mucoepidermoid carcinoma
A salivary gland carcinoma that is characterized by squamous cells, mucus-secreting cells, and intermediate cells. (Human Disease Ontology, DOID_4531)
